# termination of mitochondrial transcription

Organism: Gallus gallus
Source: Gene Ontology annotations
Aspect: biological process
Evidence codes: IBA biological aspect of ancestor

A transcription termination process that completes the production of a primary mitochondrial transcript.

Genes annotated directly (1):
- MTERF2 (mitochondrial transcription termination factor 2): involved in, IBA

Identifier: GO:0006393
Synonyms: mitochondrial transcription termination; RNA transcription termination from mitochondrial promoter
Parent terms: is a mitochondrial RNA metabolic process; is a DNA-templated transcription termination; part of mitochondrial transcription
